Organism: Rattus norvegicus
Source: Gene Ontology annotations
Aspect: biological process
Evidence codes: ISO sequence orthology

Genes annotated directly (2):
- Fgf10 (fibroblast growth factor 10): acts upstream of or within, ISO
- Fgfr2 (fibroblast growth factor receptor 2): acts upstream of or within, ISO

GO term: mesenchymal cell differentiation involved in lung development
The process in which a relatively unspecialized cell acquires specialized features of a mesenchymal cell of the lung. A mesenchymal cell is a loosely associated cell that is part of the connective tissue in an organism. Mesenchymal cells give rise to more mature connective tissue cell types.
Identifier: GO:0060915
Parent terms: is a mesenchymal cell differentiation; part of lung development
